L-glutamine biosynthetic process
Aspergillus nidulans FGSC A4, Gene Ontology annotations

The chemical reactions and pathways resulting in the formation of L-glutamine.

Identifier: GO:1901704
Synonyms: L-glutamine anabolism; L-glutamine biosynthesis; L-glutamine formation; L-glutamine synthesis
Parent terms: is a L-glutamine metabolic process; is a glutamate family amino acid biosynthetic process
Aspect: biological process
Evidence codes: IBA biological aspect of ancestor; IEA electronic annotation; IMP mutant phenotype

Genes annotated directly (2):
- ANIA_06654 (glutamine synthetase family protein): involved in, IEA
- glnA (glutamate--ammonia ligase): involved in, IBA; IEA

Shown not to apply (1):
- fluG (extracellular developmental signal biosynthesis protein FluG): acts upstream of or within, IMP PMID:7926755
